Organism: Homo sapiens
Source: ChEA3 tissue library, liver
Content: genes co-expressed with the factor in samples of this tissue

Co-expressed genes (300):
IER2, IER5, JUNB, PPP1R15A, DNAJB1, FOSB, GPR15, NFKBIA, TNF, TAGAP, TNFAIP3, CCL3L3, NFKBIZ, PLEKHO2, CCDC88B, HSPA1B, OTUD1, GPR132, OSM, KLF2, HSPA6, DUSP2, CD83, FBXL14, MMP25,
NLRP3, C5AR1, DEFA1B, MMP9, MOB3A, JUND, ELANE, PRRT4, AZU1, LTF, IL1B, EGR4, IGHV3-72, PRTN3, CTSG, FGR, CEBPE, FMNL1, NR4A2, GMIP, RETN, OR2B11, MLNR, WAS, DEFA3,
CA1, NCF1B, KLF4, DEFA1, PGLYRP1, MPO, SLC11A1, SPI1, PIK3CD, IGHV3-54, SLC38A9, ZC3H12A, GPR84, MTCYBP22, CH17-60O17.7, FGD3, HSPA7, OSCAR, ARHGAP45, AC010184.1, MMP8, IGHJ3P, RP11-1166P10.8, DEFA4, PRAM1,
NCF1, HK3, BTG2, EGR1, LCP2, DOK3, LINGO3, PLK3, RAB44, IGHV3-7, IGHA2, IGHG2, ITGAM, IRS2, PSTPIP1, CFAP144P2, RP11-229P13.27, LLNLF-173C4.2, BPI, CEBPB, KLF6, ZFP36, APOBR, RELT, RP11-192H23.4,
EIF4A3P1, PIK3R5, SH2D3C, FCAR, MXD1, MYO1F, C15orf40, CARMIL2, CSRNP1, CCL3L1, ACAP1, NTNG2, ELL, ICAM3, DUSP1, CORO7, LMTK1, IGHV3-71, RGS2, LSP1, IL1R2, F8A2, CYTH4, IGHV3OR16-9, NR4A1,
FUT7, ADAM8, IGHV3-25, CCL3, IGHJ2P, IGHV1-45, ADGRG3, LILRB2, GRK2, CD69, CARD17P, CEACAM4, NFAM1, IFNG, AC018755.18, IGLV3-6, RGL4, LILRB3, TAMALIN, FOS, CSF3R, RGS1, XCL1, IGHJ3, PTGER4,
IGHJ1, ARHGAP9, XCL2, BTBD6P1, SLC4A10, ARHGEF1, TNK2, ARHGAP4, TRAJ49, TMC8, FTH1P22, TRAJ44, RIN3, FPR2, SIPA1, CTB-14A14.1, CTC-550B14.10, VAV1, RGS19, ALOX5AP, SLA, TRBJ1-2, AOAH, GFI1, GRK6,
KRTAP16-1, NCF1C, B3GNT8, IGHV3-76, SIGLEC7, ATP2A3, TRBVA, THBD, LY9, IGHV3-35, RPL29P29, STK10, TRDJ4, RP1-229K20.5, TRBJ1-3, TRPM2, TRDJ2, SH2B2, PARVG, FPR1, ITGAX, CD3E, MATK, CCL4L2, IL23R,
HNRNPA1P70, IL18R1, CTD-2320J21.1, NCR2, RP1-85D24.3, JAK3, IGHV3-23, SIGLEC5, TLNRD1, IGHV3OR16-16, CTD-3073N11.5, LAT2, MYLIP, MAP3K8, RP11-452K12.6, IGHA1, IGLV8-61, MEFV, IGHV2OR16-5, STK17A, FRAT1, RASGRP4, RASAL3, EHD1, MS4A3,
RP4-738P11.4, PREX1, MIDN, S1PR4, MAP1S, DEDD2, FOLR3, TRBJ1-4, CD160, RP11-403B2.3, TRBJ1-1, STX11, GPR27, KRT73, KLRB1, IFNL1, HLA-DPA2, TRBJ1-6, AP5B1, PMAIP1, FASLG, AGAP2, IGHJ2, SASH3, GZMK,
ADGRE5, BICD1P1, TOMM20P2, RP11-548K12.5, SEMA4A, NLRC3, PIM2, IGLV7-43, HCK, RP11-1094M14.7, PEAK3, SPRY2, PLEK, SERPINB10, TRDJ1, IRF8, MYBL1, LSP1P1, PYHIN1, TRBJ2-3, IGHV3-47, CCRL2, DEF6, GIMAP1-GIMAP5, TRGV9,
RP11-170L3.2, TNFRSF1B, TRBV23OR9-2, NFKBID, SYTL1, EOMES, LCK, ARHGAP30, RNF166, TRAJ47, SIGLEC17P, PTK2B, SLC15A3, IGHV3-19, IGHV1OR15-1, RP11-294C11.4, SEMA6B, CXCR1, PLCB2, GLCCI1, STK17B, IL17RA, RP11-398A8.2, IGLV10-54, AGTRAP

Transcription factor: JUN (Jun proto-oncogene, AP-1 transcription factor subunit)
